ZNF846 (Homo sapiens): relations recorded in curated interaction databases

ZNF846 interacts with CUL5 (IntAct/BioGRID) [PMID 21145461]; KRTAP10-7 (IntAct/BioGRID) [PMID 25416956]; WWP1 (BioGRID) [PMID 35264565]; YTHDC1 (BioGRID) [PMID 34048709].